Organism: Homo sapiens
Source: Enrichr library Rummagene signatures
Set type: gene sets mined from supplementary tables of open-access papers
Resource: https://rummagene.com/

Labelled up (196):
ABCF2, ABCF2-H2BK1, ACSBG1, ACYP1, ALDH7A1, ALG12, APOC4, ARHGAP33, ATAD5, ATP1B3, ATP2A1, AURKA, BAG2, BCAT2, BMP3, BRCA1, BRIP1, BTF3, BUB1, CA9, CAMK1G, CARHSP1, CASKIN2, CC2D1A, CCNE2,
CD320, CD99, CEP70, CHST10, CHST11, CHURC1-FNTB, CIAO3, CLGN, CLSTN1, CLUH, CNTNAP1, COLQ, CTSG, CX3CR1, CXCL1, CXCL2, CXCL3, CYC1, DCLRE1B, DEPDC1, DNAJC9, DNTT, DPEP1, E2F5, ECHDC1,
EZH2, FAIM, FAM53B, FNTB, G6PD, GAB2, GAB4, GABRA4, GATM, GLI1, GLO1, GLRX5, GLUD1, GLUD2, GNAO1, GNGT1, GPI, GPR25, GPRC5A, GRK2, GRSF1, GSE1, GSR, GTF2A1, GUCY1B1,
H2AC4, H2AC8, H2AZ1, H2BC5, HCCS, HCFC1, HINT1, HMGB2, HNRNPU, HSPBP1, HYAL3, IDH2, INKA2, KANK1, KHSRP, KIF18A, KMO, KRI1, LCN2, LGALS1, LPAR4, LRRC17, LST1, MAP1S, MCM3,
METRN, METTL2A, METTL2B, MFHAS1, MGLL, MICAL3, MLF2, MRM2, MRPL3, MS4A6A, MS4A6E, MSH6, MYB, MYO19, NAA50, NBEAL2, NCAPH, NDST3, NDUFB3, NINL, NME8, NOC4L, NOX3, OTUB1, PCDHB11,
PCDHB12, PDIA6, PFAS, PIMREG, PLK4, POLD1, POLD2, POLE, POLR3C, PRKAR2B, PRKDC, PRRG3, PRSS50, PSMA4, PSMA6, PXMP2, RAB4A, RAD23A, RAD54L, RARS1, REPIN1, RFC4, RGS2, RND1, RPS7,
RUBCNL, RUFY3, SCCPDH, SCN4A, SEMA3B, SERP1, SERPINF2, SKP2, SLC25A3, SLC43A3, SMARCC1, SMCO4, SNRPA, SORT1, SPC25, SRSF10, SSBP3, STK11, STMN1, TBC1D10B, TBC1D5, TERT, TFDP2, THOC5, TK1,
TLR7, TMEM131L, TNFRSF21, TOP2A, TRAIP, TREML2, TRIM2, TRMT5, TTF1, TUBG1, U2AF2, USP13, UVRAG, VAC14, WIZ, YBX1, YWHAE, ZNF282, ZNF592, ZSWIM1, ZWILCH

Gene set: PMC10020235-Table 2.xlsx-Sheet1-GSE17301 ACD3 ACD28 VS ACD3 ACD28 AND IFNA2 STIM CD8 TCELL UP
Study: PMC10020235, GSE17301
